mitochondrial DNA depletion syndrome 7
Homo sapiens, Rat Genome Database disease ontology annotations

A mitochondrial DNA depletion syndrome that is characterized by progressive ataxia, hypotonia, hyporeflexia, athetosis and sensory impairment and has material basis in autosomal recessive homozygous or compound heterozygous mutation in the C10ORF2 gene, which encodes the twinkle and twinky proteins, on chromosome 10q24.

Identifier: DOID:0080126
Synonyms: infantile onset spinocerebellar ataxia; IOSCA; mitochondrial DNA depletion syndrome 7 (hepatocerebral type); MITOCHONDRIAL HEPATOPATHY; MTDPS7; OHAHA syndrome
Parent terms: is a autosomal recessive cerebellar ataxia; is a Mitochondrial DNA Depletion Syndrome, Hepatocerebral Form, Autosomal Recessive
Evidence codes: IAGP association of genotype and phenotype; ISS sequence or structural similarity

Genes annotated directly (1):
- TWNK (twinkle mtDNA helicase): IAGP from ClinVar; IAGP from OMIM; IAGP from ClinVar PMID:16135556; 6 more
